Transcription factor: FOS (Fos proto-oncogene, AP-1 transcription factor subunit) (part 2 of 5)
Species: Homo sapiens
Database: UniBind robust binding sites
Method: ChIP-seq peaks with a well-placed motif match, within 1000 bases of a transcription start site; from most of the collection's experiments

Genes with a site, most supported first, continued:
CLK1, RAPH1, RNU6-474P, TNS1, MIR6809, MIR4439, MFF, MFF-DT, DAW1, ENSG00000183514, ENSG00000283451, SP140L, ENSG00000235013, PER2, AL359916.1, LINC01433, RPS4XP2, AL121890.5, AL050403.2, LINC00687, ENSG00000237259, MCTS2, ENSG00000235214, SNORA71A, ZHX3,
OSER1-DT, HNF4A-AS1, AL162458.1, MIR4756, LOC105372703, SS18L1, ENSG00000130703, ASMER1, MIR99AHG, BTG3-AS1, ADAMTS1, ENSG00000232855, MAP3K7CL, AF124730.1, KRTAP21-3, ENSG00000238220, ABCG1, TMEM97P1, ITGB2, MIR4761, ENSG00000249333, ENSG00000226595, RHBDD3, EWSR1, OSBP2,
SMTN, EIF3D, NCF4-AS1, TRIOBP, MAFF, SUN2, APOBEC3C, ENSG00000284554, TMA7B, JTBP1, RTL6, LOC730668, ITPR1, CIDECP1, GHRLOS, ENSG00000276678, VGLL4, PPARG, LINC00690, ZNF385D-AS2, CMC1, KLHL25P1, GLB1, TMPPE, OXSR1,
ENSG00000252409, CCR2, ALS2CL, GPX1, RHOA, TCTA, ENSG00000290318, ENSG00000283189, SEMA3B, ENSG00000273356, IQCF1, PBRM1, MAGI1-AS1, AC134508.2, CHMP2B, CLDND1, CLDND1-AS1, FILIP1L, ZBTB11, ZBTB11-AS1, ENSG00000239455, ZBED2, ZBTB20, ENSG00000288667, AC126182.3,
7SK, ZNF148, ENSG00000289324, SLC41A3, LOC105374088, ATP2C1, SRPRB, AC080128.2, ENSG00000288700, ENSG00000286396, ESYT3, PLS1, TM4SF1, TM4SF1-AS1, AC108751.4, TM4SF4, AC117386.2, SIAH2, ENSG00000289005, GPR87, LOC105374171, LINC02029, ARL14, TOMM22P6, NLGN1-AS1,
LOC105374235, USP13, EIF4G1, IGF2BP2, LOC101929106, PCYT1A, RN7SL738P, NAA50P2, DRC9, LMLN, NEUID, SH3TC1, RNA5SP152, SLC2A9-AS1, CLNK, ENSG00000250634, PI4K2B, AC068944.1, AC108471.3, SMIM14, SMIM14-DT, CHRNA9, RNA5SP160, SRD5A3-AS1, RNU6-784P,
AC009570.1, CXCL2, ENSG00000289241, AC093677.2, G3BP2, CCNG2, ANXA3, LOC101928893, ENSG00000239793, ANTXR2, HNRNPD, ENSG00000272677, C4orf54, RPL21P49, ENSG00000251312, LOC105377366, C4orf51, AC097372.1, PRMT9, NR3C2, RXFP1, ETFDH, C4orf46, NAF1, ENSG00000289249,
ZFP42, TRIML2, RN7SKP73, LINC02236, LINC01513, MYO10, RNA5SP180, LOC124900637, AGXT2, PRLR, EGFLAM-AS5, ENSG00000250629, MROH2B, OXCT1, NIM1K, ENSG00000249069, ENSG00000280159, ESM1, AC034238.2, IL31RA, PDE4D, PDE4D-AS1, ENSG00000248288, AC093278.2, LYSMD3,
ARRDC3-AS1, MCTP1, FABP5P5, RNU6-524P, PAM, AC024587.2, AK3P4, TNFAIP8, PRR16, PPP2CA, MIR3661, ENSG00000272772, ENSG00000250564, HSPA9, ENSG00000283155, VTRNA1-3, FGF1, RBM27, RBM27-POU4F3, CSNK1A1, ENSG00000241907, CSF1R, ATOX1, MIR378H, IL12B,
LOC102546299, RPS15P6, AC091820.2, LINC01944, ENSG00000288737, STC2, LINC01411, ENSG00000251670, MIR4634, AL033381.2, AL158817.1, TFAP2A-AS2, TFAP2A, SIRT5, ENSG00000217078, AL022726.1, AL160400.1, CMAHP, H1-1, H2AC4, H2BC7, ZNF165, PPP1R11, HLA-E, MUC22,
ENSG00000222895, SNORD52, SNHG32, C2-AS1, CFB, HLA-DOB, ZNF76, MIR7111, TJAP1, CDC5L, ELOVL5, PRIM2, PTP4A1, AL135905.1, LOC128125822, SCAT8, ENSG00000218483, MYO6, ENSG00000230309, ENSG00000231533, LCA5, AL391840.3, RPL21P65, Z99289.3, AL357514.1,
LINC02541, ENSG00000289925, FAM184A, ENSG00000218180, LOC124901391, SMPDL3A, LINC01013, ENSG00000280155, LINC03002, MAP7, MAP3K5-AS1, IFNGR1, TXLNB, ENSG00000234147, ADAT2, ENSG00000236591, ENSG00000289045, ENSG00000285991, ENSG00000216621, ENSG00000226193, CNKSR3, LOC101928868, CLDN20, ADAP1, AP5Z1,
ENSG00000244167, AC006482.1, MACC1, LOC101927769, RAPGEF5, IL6, IL6-AS1, LINC02981, AQP1, AC008080.3, GLI3, MIR6838, AC020743.2, ELN-AS1, CCL26, ENSG00000233491, SRI, ENSG00000278388, PDAP1, BUD31, ZNF789, TRIM56, AC005086.2, ENSG00000242154, AC005050.3,
LOC105375440, ZNF277-AS1, LINC01392, ENSG00000275359, ENSG00000004866, FLNC, ENSG00000242162, AKR1B15, PTN, TRBV12-2, ENSG00000270729, KRABD3, FAM87A, PRAG1, LOC105379224, AC079200.1, C8orf74, AF131216.5, ENSG00000289145, LOC100128993, AC068880.3, CSGALNACT1, C8orf58, BIN3, AC100861.2,
AC107373.3, LOC101929470, ENSG00000219491, LINC01605, AC124067.2, AC087623.3, RPL7AP80, ENSG00000289853, AP3M2, THAP1, ENSG00000286837, ENSG00000253186, RNA5SP531, AC022034.4, XRCC6P4, STAU2-AS1, LINC01111, PKIA-AS1, MRPS28, RNU7-174P, ENSG00000254182, FLJ46284, AC010834.1, STK3, ANKRD46,
AC025370.2, ENSG00000253997, RNU7-84P, AC084114.1, SNTB1, AC037486.1, LOC101927588, NSMCE2, WASHC5, LOC105375747, LRATD2, PCAT2, CASC11, MIR1207, AF228727.1, PHF20L1, PTK2, DENND3-AS1, SLC45A4, LINC01300, THEM6, LNCOC1, MINCR, ENSG00000255050, GPAA1,
ZNF7, KANK1-AS1, ECM1P1, PDCD1LG2, LOC100130801, RNU6-246P, LINC01239, RUSC2, RNU4-53P, MAMDC2, ENSG00000289159, PCA3, SLC28A3-AS1, ENSG00000229694, AL158071.4, ASPN, AL807757.2, ZNF782, TRMO, AL499604.1, LOC100288416, RNU6-1039P, ECPAS, DELEC1, PSMD5,
CUTALP, DAB2IP, LOC613206, SLC25A25, AL391056.2, RXRA, MIR4669, DIPK1B, RNF224, AC003685.1, HMGN1P33, SH3KBP1, ARAF, ENSG00000289890, ENSG00000289245, ZXDB, ZXDA, RNU6-394P, DIAPH2-AS1, SRPX2, FIRRE, ENSG00000284994, FHL1, LINC00632, CMC4,
ENSG00000288258, UBE4B, AGTRAP, PADI1, ENSG00000158747, UBXN10, ECE1, HNRNPR, SRSF10, AL445471.2, AL020996.3, ENSG00000233975, PTAFR, AL357500.1, LOC400748, ENSG00000215900, RN7SKP16, GJB3, C1orf216, MACF1, SLC2A1, SLC2A1-DT, CFAP144, ERI3, MMACHC,
CCDC163, ENSG00000227857, LINC02784, ENSG00000238242, AC099791.3, ENSG00000116652, ENSG00000234784, AL691520.1, AC104458.1, ENSG00000288543, NEXN-AS1, SSX2IP, CLCA2, CLCA4, GBP3, ENSG00000289544, AL683887.1, UBE2WP1, PALMD, DPH5, DPH5-DT, ENSG00000225938, AL359258.2, UBE2FP3, LINC02884,
ENSG00000233730, LINC02868, GAPDHP74, MTMR11, PLEKHO1, ENSA, RPS27AP6, AL450992.1, LCE3D, KPRP, SPRR1A, SPRR1B, S100A5, S100A14, LOC101928059, ENSG00000278694, GBA1LP, ARHGEF2, ARHGEF2-AS1, AL590666.3, NTRK1, ENSG00000289484, LOC101928264, MPZ, RGS4,
LOC127814295, RNA5SP63, RPS2P10, RPS13P1, ENSG00000234142, LINC01363, ENSG00000288139, FMO1, C1orf105, ENSG00000270575, AL078645.1, ODR4, ENSG00000287989, KIF14, RNU6-89P, KDM5B, MGAT4EP, KLHL12, CHI3L1, LOC124900453, LEMD1, C1orf116, ENSG00000203709, CD34, AC092810.3,
LINC01696, AL034351.3, NTRAS, PPP2R5A, ENSG00000228067, FLVCR1, FLVCR1-DT, LOC101927143, AC099066.1, TMEM63A, ENSG00000213032, LIN9, ZNF678, C1orf198, MIR1182, ENSG00000224436, RN7SL299P, AL122008.1, TBCE, LOC124904559, AL359764.3, TUBB8P6, ENSG00000272865, ENSG00000225401, ZNF670-ZNF695,
ZNF670, AL390728.5, NLRP3, OR14A2, LINC02662, AC022535.1, MANCR, ENSG00000242147, ENSG00000201581, GATA3, ENSG00000236420, AC044784.1, ENSG00000279575, SFTA1P, ENSG00000228027, SLC39A12, SLC39A12-AS1, ENSG00000223984, ENSG00000277563, ENSG00000228667, RNU6-1067P, ENSG00000288874, ENSG00000234811, BMS1, RNU6ATAC11P,
ASAH2, ENSG00000233805, ENSG00000232115, ENSG00000289487, MYPN, CHST3, RN7SL284P, LINC00857, PRXL2A, RNU6-129P, ENSG00000280134, GRID1-AS2, ENSG00000234192, PTEN, IFIT2, IFIT3, EXOC6, RNA5SP324, RNU6-1274P, ERLIN1, KAZALD1-DT, RNU2-43P, CALHM3, STN1, LOC102724351,
MIR548E, MIR4295, HABP2, ENSG00000230165, LOC101927692, ENSG00000227096, AL139407.1, ATE1, ENSG00000226864, AL731566.3, ENSG00000288757, C10orf90, SLC25A22, CD151, TSSC4, AC131971.1, RNU7-50P, AC113331.1, SMPD1, ZNF215, ENSG00000254554, C11orf58, LDHA, SPTY2D1, PCNAP4,
BBOX1, LINC02742, AL137224.1, ENSG00000255427, IFTAP, RAG2, RNU6-365P, AC010768.2, TSPAN18, AC044839.2, MDK, OR4C4P, LINC02735, ENSG00000254979, RNU6-899P, FAM111A, RN7SKP192, MS4A6A, ENSG00000256196, FERMT3, TRPT1, CAPN1, CAPN1-AS1, ENSG00000290061, CST6,
LTO1, RAB6A, GDPD5, TSKU, ENSG00000280307, RAB38, ENSG00000278980, ENSG00000278953, ENSG00000270868, MMP13, ENSG00000289383, AP003027.1, CFAP68, FDXACB1, ENSG00000258529, IL18, PLET1, LOC100132686, CD3D, USP2, AP001977.1, MIRLET7A2, UBASH3B, GRAMD1B, OR8F1P,
ENSG00000229386, ENSG00000290695, OR8Q1P, ENSG00000254509, AP000866.6, MSANTD2, MSANTD2-AS1, LINC02098, TP53AIP1, ARHGAP32, MIR3649, TEAD4, MLF2, LRRC23, C12orf57, RNU7-1, C1S, FOXJ2, AC006581.1, OLR1, KLRC1, MAGOHB, LINC02366, SMIM10L1, AC134349.1,
MANSC1, RPL23AP66, GPRC5D-AS1, GSG1, ENSG00000289766, AC092112.1, AC007655.1, MGST1, PIK3C2G, IAPP, SPX, SSPN-AS1, RNA5SP354, ITPR2, C12orf71, ENSG00000256056, ENSG00000256378, CCDC91, AC022364.1, SINHCAF, DENND5B-AS1, AC016957.2, CPNE8, ENSG00000257718, KIF21A,
ENSG00000229899, ENSG00000257114, ENSG00000257763, ENSG00000257531, ATG101, KRT7-AS, KRT6A, KRT78, AAAS, ATP5MC2, HOXC11, OR6C70, RAB5B, ESYT1, AC034102.6, MYL6, MYL6B-AS1, PAN2, CDK4, AC025576.2, AC073530.1, FRS2, RNU4-65P, AC090109.1, ACSS3,
LINC02426, METTL25, CCDC59, AC126178.1, ENSG00000286021, CLLU1, ENSG00000266923, TMCC3, NR1H4, AC010205.1, ENSG00000257994, TXNRD1, APPL2, AC078874.1, AC079174.1, FAM222A-AS1, RPL6, SLC8B1, LOC105370024, P2RX7, AC084018.2, CLIP1, ENSG00000289831, AC145423.3, AC068790.3,
RIMBP2, ENSG00000279650, RNF17, USP12, ENSG00000230641, POMP, ENSG00000289569, LINC00365, LINC00426, DCLK1, ENSG00000215486, UFM1, ENSG00000288542, ENSG00000229473, ENSG00000289852, LINC00563, RUBCNL, RNY4P9, SERPINE3, DIAPH3-AS1, MIR548X2, LINC00561, SCEL, NDFIP2, NDFIP2-AS1,
DPPA3P3, SLITRK6, MBNL2, GPR183, NALCN-AS1, TEX30, RNA5SP38, MIR1267, IRS2, AL162497.1, KLHL33, TRD-AS1, TRAJ20, TRAJ19, TRAJ18, RNU6-1138P, TINF2, ENSG00000289979, PAX9, MIR4503, AL139099.1, RNU6-1291P, SAMD4A, TMEM260, PSMA3,
L3HYPDH, ENSG00000258563, ENSG00000258692, ENSG00000289208, RPL7AP6, MAP3K9, SIPA1L1-AS1, ENSG00000133961, ZC2HC1C, FLVCR2, ENSG00000258876, LINC02288, SPTLC2, AC009396.2, CEP128, SERPINA1, SERPINA12, SERPINA13P, AL121612.1, LINC01550, AL132796.2, SNORD114-31, AL359682.1, BAG5, IGHV3-63,
IGHV4-80, ACTC1, GJD2-DT, ENSG00000175779, ENSG00000279409, PLA2G4E, RNU6-188P, RNU6-554P, FRMD5, LOC124900354, ENSG00000273674, MAPK6, MAPK6-DT, ATOSA, NEDD4, TCF12, ENSG00000285253, AC084781.1, SLTM, SNX1, CIAO2A, PAQR5, LRRC49, HEXA, HEXA-AS1,
ENSG00000260729, AC103874.1, PRMT2IP, ENSG00000187812, ENSG00000291009, DNAJA4, RNU6-380P, MIR549A, IL16, SAXO2, MIR1276, ENSG00000259195, KIF7, U7, AC103996.3, LINC02251, LOC124903587, MPG, ECI1, SNORA3C, MEFV, PDXDC1, COQ7, COQ7-DT, LOC124903658,
SYT17, ENSG00000280265, RNU4-46P, IQCK, TNRC6A, ENSG00000290680, ZNF668, AC135050.4, AC093520.1, COX6A2, AC026471.5, TGFB1I1, ENSG00000260724, ENSG00000260984, ENSG00000259897, RNA5SP425, ENSG00000261017, ADCY7, BRD7, AC007493.2, ENSG00000261047, LOC107984901, AC106742.1, ENSG00000245694, AC109462.1,
MIR3935, NUP93, ADGRG3, SPMIP8, CES4A, EXOC3L1, CYB5B, NQO1, NQO1-DT, ENSG00000221514, AP1G1, ATXN1L, ENSG00000270945, ENSG00000260706, HSD17B2, LOC101928417, ENSG00000260410, AC136285.3, MAP1LC3B, RPL13, ENSG00000200084, AC090617.2, ENSG00000280280, AC113189.3, AC118755.1,
AC005291.2, MIR1269B, MIR548H3, ENSG00000279567, SMCR8, TOP3A, ENSG00000227078, SPECC1, ITM2BP1, ENSG00000266527, LOC124900402, TNFAIP1, LOC101927018, BLMH, AC011840.3, ENSG00000279431, AC127024.2, AC127024.3, NF1, EVI2A, UTP6, RHOT1, LNCMB1, ENSG00000289110, SYNRG,
AC243585.2, LOC105371773, KRTAP1-5, KRT16, RNA5SP442, MIR2117HG, MIR2117, ENSG00000263293, AC027801.4, ENSG00000250282, MSI2-AS1, TEX2, ENSG00000289587, ARSG, ABCA5, CASC17, ENSG00000236770, CD300E, SOCS3, SOCS3-DT, ACTG1, ENSG00000289182, AC139149.1, TSPAN10, SLC25A10,
MAFG-AS1, AC132872.1, LINC01970, LINC01925, AP001178.3, ENOSF1, LOC124900409, VAPA, AP005209.2, AP001180.2, LOC101927410, ENSG00000267661, ENSG00000280302, ENSG00000289550, AFG3L2, ENSG00000279962, ENSG00000243925, ENSG00000266296, DSC2, DTNA, DTNA-AS1, AC007998.4, SETBP1, EPG5, RNA5SP458,
ENSG00000274930, LOC105372143, ENSG00000267597, SERPINB5, AKR1B10P2, LINC01909, CBLN2, ENSG00000275827, AC103808.2, LOC105372209, SBNO2, FAM174C, ENSG00000252408, HMG20B, DAPK3, SNORD37, UBXN6, MYDGF, ENSG00000290427, TIMM44, AC010336.8, ZNF562, AC011511.3, TYK2, MIR4748,
SPC24, ENSG00000267082, ZNF433-AS1, AC018761.1, CASP14, AP1M1, AC020911.3, C19orf44, CALR3, ZNF253, ZNF93, LINC00662, LINC02987, C19orf12, ENSG00000289030, AC092295.1, ZNF260, C19orf33, SPRED3, SIRT2, NFKBIB, ENSG00000269460, BLVRB, SPTBN4, ENSG00000213904,
PVR, EML2-AS1, EML2, GIPR, IGFL4, LOC105372424, AP2S1, ENSG00000278999, CARD8, SULT2B1, ENSG00000267685, PNKP, FPR1, PPP2R1A, RPS9, AC245052.1, UBE2S, ZNF749, TRIM28, RN7SL525P, RNASEH1, RNASEH1-DT, ENSG00000286905, ENSG00000290050, AC092687.2,
GREB1, ENSG00000290030, ENSG00000289364, MSGN1, ENSG00000235497, EFR3B, DTNB, AC013403.2, ALK, ENSG00000235848, SRSF7, GEMIN6, RN7SL531P, C1GALT1C1L, PPM1B, ENSG00000273106, ENSG00000285542, XPO1, AC107081.4, RPS20P9, AC012368.1, AC007880.1, RN7SL635P, LOC105369167, ANTXR1,
RNU6-1216P, RNA5SP96, ATP6V1B1-AS1, DUXAP1, ENSG00000276362, AC022210.2, RETSAT, ELMOD3, AC062037.3, KDM3A, EIF2AK3, ENSG00000283270, NEURL3, AC092168.2, ENSG00000281162, ENSG00000235522, RN7SL297P, IL1B, AMANZI, PAX8-AS1, RPS17P7, LINC01826, ENSG00000270815, QTMAN, LINC01911,
AC018678.1, LOC124900532, AC104777.1, ENSG00000226213, UPP2, PKP4-AS1, FAP, LOC124900531, ENSG00000232555, AC019080.5, AC010680.2, DUSP19, AC097500.1, AC010983.1, AC083900.1, CRYGC, RNA5SP118, AC072062.1, ENSG00000278004, AC021016.2, TMBIM1, TUBA4B, TMEM256P2, ENSG00000233868, SGPP2,
DOCK10, ENSG00000289265, AC062015.1, SP100, ARMC9, GIGYF2, FAM110A, NSFL1C, RNU6-917P, AL031670.1, ENSG00000224711, RN7SL864P, AL049794.2, AL035045.1, AL121759.1, ENSG00000279322, PXMP4, MIR6871, L3MBTL1, LINC01728, HNF4A, ENSG00000226243, WFDC6, ENSG00000291238, TNNC2,
EYA2-AS1, ENSG00000287335, AL109806.2, ENSG00000288555, AJ009632.1, TMPRSS15, RNU2-55P, AP001596.1, LINC01695, CBR3-AS1, DOP1B, ETS2, LOC124900473, AP006748.1, PCSEAT, SUMO3, ENSG00000288842, ENSG00000234121, BCL2L13, ATP6V1E1, AC000068.2, ENSG00000281548, TXNRD2, SERPIND1, IGLVI-42,
ENSG00000253120, AC244250.1, RSPH14, ENSG00000231933, MIATNB, ENSG00000276991, ENSG00000289489, RTCB, BPIFC, FBXO7, Z82198.1, ENSG00000287236, CYTH4, ANKRD54, MIR658, ACO2, PIM3, MOV10L1, KLHDC7B-DT, IL5RA, EGOT, ENSG00000275981, SRGAP3-AS2, ATG7, TMEM40,
IQSEC1, XPC, LSM3, NR2C2, ENSG00000249786, AC010139.1, SGO1, ENSG00000231304, NKIRAS1, RNA5SP125, AZI2, ENSG00000283563, CIAO2AP1, ENSG00000223899, ARPP21-AS1, RPL14, EEF1GP3, TRAK1, CCDC13-AS2, LZTFL1, CCR3, UQCRC2P1, CCRL2, CCR5AS, SMARCC1,
SLC26A6, CELSR3, GNAI2, ENSG00000285685, MIRLET7G, RFT1, ENSG00000240708, LOC124909383, ATXN7, PRICKLE2-AS3, HMGB1P36, LINC00877, LINC03214, VGLL3, MIR4795, MIR3921, CEP97, GUCA1C, ENSG00000240766, C3orf52, ENSG00000242770, LOLI1, MIR8076, ENSG00000239280, MYLK,
ENSG00000280042, LOC124909425, ALDH1L1, ALDH1L1-AS2, AC112482.2, ENSG00000288769, ACAD9, ACAD9-DT, ENSG00000250129, DZIP1L, ARMC8, ENSG00000285558, TFDP2, SLC9A9, ENSG00000244358, PLOD2, GYG1, TSC22D2, P2RY13, ENSG00000242908, AC068985.1, ENSG00000279305, AC092994.1, TIPARP, PTX3,
ZBBX, MECOM-AS1, RPL22L1, AC061708.1, FNDC3B, NAP1L5P1, RNU6-681P, LOC124906348, AC083801.2, MCCC1, ABCC5-AS1, AC107294.3, ENSG00000288576, ETV5, FETUB, CCDC50, TNK2, ENSG00000224614, IDUA, FGFRL1, CTBP1-DT, AL121750.1, RN7SKP113, SORCS2, AFAP1-AS1,
GMPSP1, LOC100422637, LINC00504, AC099550.1, KCNIP4, ENSG00000248343, ENSG00000289902, AC097480.1, DTHD1, ENSG00000251438, ENSG00000288073, ENSG00000289761, LIMCH1, RPL21P52, NIPAL1, CNGA1, AC027271.1, LNX1, CRACD, RNU6-197P, LINC02380, ENSG00000236562, FTLP10, UGT2B7, STATH,
FDCSP, AMTN, SLC4A4, USO1, SHROOM3, AC092542.1, FGF5, AC073840.1, PLAC8, AC104063.1, ENSG00000288563, ENSG00000249049, SMARCAD1, SMARCAD1-DT, BMPR1B, METAP1, MIR3684, DYNLL1P6, MIR1255A, GSTCD, AC139718.2, RNU1-138P, RN7SL184P, RNU6-119P, MYOZ2,
USP53, ENSG00000178636, TNIP3, AC053545.1, LOC124900774, ENSG00000280352, SLC7A11, USP38, USP38-DT, AC092435.1, ENSG00000280219, TMEM184C, ENSG00000251298, ARHGAP10, MIR4799, ENSG00000288637, ENSG00000287226, PSME2P3, MSMO1, ENSG00000250725, LINC01179, LINC02174, HMGB2, SPATA4, ENSG00000249084,
LINC01098, AC108169.1, RN7SKP13, WWC2-AS1, FAUP3, ENSG00000279635, MARCHF6-DT, ENSG00000250106, ENSG00000251196, ENSG00000248145, ENSG00000250247, RNU6-760P, TMEM183AP2, AC034223.1, ENSG00000248539, ENSG00000249071, EGFLAM-AS1, LINC00604, TTC33, GHR, MRPS30, MRPS30-DT, ENSG00000286048, AC008786.1, ZSWIM6,
LOC105378998, KIF2A, ENSG00000248846, LINC02056, POC5, F2RL2, HOMER1, LINC01455, MIR4280, ADGRV1, AC026780.1, ENSG00000287447, GLRX, ENSG00000248966, STARD4, STARD4-AS1, LOC105379130, PPIC, ENSG00000249996, ENSG00000249312, IL4, AFF4, AFF4-DT, RN7SL541P, HNRNPA0,
ENSG00000287067, NPY6R, NME5, UBE2D2, LINC01470, HAVCR1, RNU2-48P, LINC01932, ENSG00000249738, LINC01847, TTC1, PTTG1, LINC02159, CCNG1, CEP192P1, RN7SL684P, NHP2, ENSG00000289726, ENSG00000253698, ENSG00000230438, FAM50B, FARS2-AS1, ENSG00000279368, ENSG00000219375, BLOC1S5,
BLOC1S5-TXNDC5, AL445430.2, LINC01108, ENSG00000227803, RIPOR2, U91328.2, H3C1, H4C1, MIR3143, H2BC16P, H2AC16, ENSG00000270896, RNF39, RPP21, HCG20, ENSG00000237775, DDR1, GTF2H4, ENSG00000288473, TNXB, ATF6B, PPT2, PPT2-EGFL8, LOC100507547, ENSG00000285085,
RNF5, RNU6-603P, AL645941.3, HLA-DPB1, HLA-DPB2, ENSG00000291111, RGL2, ENSG00000237719, PANDAR, ENSG00000285888, PIM1, TBC1D22B, TMEM217, TMEM217B, MDFI, PEX39, ENSG00000220614, GSTA3, SMAP1, RNU6-411P, RPS6P8, EEF1A1, ENSG00000279022, LAP3P1, PGM3,
RWDD2A, PNRC1, PNRC1-DT, RN7SL415P, PRDM1, RNU6-117P, LINC02532, AMD1, DSE, HSF2, TPD52L1, HINT3, PTPRK, ENSG00000289190, RBM11P1, LOC124900217, FUCA2, STX11, UTRN, RNA5SP222, UST, PCMT1, LRP11-AS1, ARID1B, ENSG00000287656,
LPAL2, ENSG00000292246, AL590286.2, Z97205.1, AL450345.1, AL109924.4, AC093627.1, SCIN, AGR2, SNORD93, SKAP2, MTURN, GGCT, AC007350.1, GPR141BP, LINC01449, ENSG00000289403, MIR4657, AC023669.2, EGFR, PSPH, ENSG00000287699, GTF2I, GNAI1, ENSG00000289996,
ENSG00000270812, AC002456.1, GNGT1, MIR591, STAG3L5P, SPACDR, RNU6-1322P, LOC100421901, ENSG00000226965, AC006159.1, AC106873.1, MIR6132, LOC100420864, KLHDC10, CPA4, LINC00513, BPGM, CALD1, LOC105375523, CREB3L2-AS1, OR9A4, TRBV7-3, ABCF2-H2BK1, ENSG00000217825, CNPY1,
FAM167A, DEFB134, DLC1, FGL1, RPL10AP11, CSGALNACT1-AS1, REEP4, BNIP3L, SDAD1P1, RNU6-178P, AC025871.3, EXTL3-AS1, AC108449.2, LINC02209, AF279873.3, LOC124902062, DKK4, ENSG00000286554, ENSG00000215177, LOC105375826, LOC105375840, RP1, AC084082.1, EYA1, LY96,
RNU6-1300P, RPS5P5, ENSG00000253237, ZNF704, ENSG00000253677, FABP4, ENSG00000254380, LINC02849, AC084346.1, ENSG00000278914, LOC124901995, ENSG00000253633, AC025370.1, CTHRC1, ENSG00000253434, RNU6-12P, MAL2, ENSG00000244642, HAS2-AS1, RNF139, RNF139-DT, NDUFB9, TATDN1, LOC105375750, AC100822.1,
GSDMC, ENSG00000254313, LINC02055, RNU6-144P, ENSG00000279766, DOCK8, AL158832.1, KANK1, ENSG00000224092, AL513412.1, ENSG00000214121, ENSG00000288876, ELAVL2, AL161628.1, TUSC1, AL451137.2, IFT74, ENSG00000287551, RIGI, NDUFB6, AL589642.2, UBE2R2-AS1, UBAP1, DCTN3, IL11RA,
SPATA31G1, CREB3, TLN1, MIR6853, TJP2, LOC124902178, AL135924.2, ENSG00000233933, PSAT1, ENSG00000288903, AL390791.1, LOC101927847, PAICSP2, SNORA84, MIR3651, PTCSC2, TGFBR1, SEC61B, ALG2, NR4A3, ENSG00000234502, RNF20, PGAP4, PPIAP88, PALM2AKAP2,
ZNF483, FAM225A, PDCD2P1, PAPPA, AL157829.1, TLR4, ENSG00000285082, RC3H2, ENSG00000227068, NAIF1, LINC02846, SSNA1, ANAPC2, SHROOM2, PIGA, SYAP1, EIF1AX, PHEX, ENSG00000214111, TAB3, DMD, NDP, DUSP21, CDK16, TFE3,
PLP2, PRICKLE3, HUWE1, EDA2R, LOC124905293, OGT, KLHL4, MIR548M, ENSG00000224031, MORC4, PRPS1, LOC101928335, MIR3978, ALG13, ENSG00000238066, RHOXF1P2, STAG2, ENSG00000232787, SPRY3, ISG15, HES4, AGRN, PANK4, ENSG00000228750, ENSG00000270330,
PARK7, EIF2S3P1, AL358876.2, FBXO44, KAZN-AS1, FHAD1, EPHA2, ENSG00000227959, AL451042.1, ALDH4A1, AL137127.1, ZNF436, SH3BGRL3, TRNAU1AP, AL136115.1, EIF3I, TMEM234, RBBP4, TSLIG1, ZMYM6, ZMYM1, ENSG00000271741, LOC100128093, MNMIP1, MFSD2A,
CTPS1, AC098484.2, ELOVL1, ENSG00000288772, RNU5F-1, SNORD46, SNORD38A, PRDX1, LRRC41, UQCRH, NSUN4, ENSG00000225779, TAL1, GLIS1, NDC1, LINC01767, OMA1, AL035411.3, AC096543.1, PDE4B, GADD45A, RNA5SP22, ENSG00000233333, CLCA4-AS1, LRRC8B,
AL596214.1, ENSG00000287372, TMED5, CCDC18, RNPC3, RNPC3-DT, TAF13, MYBPHL, SORT1, LRIF1, AL360270.3, RAP1A, ENSG00000225650, CSDE1, WDR3, GDAP2, HJV, BOLA1, H2AC21, ANP32E, PSMD4, TDRKH, TDRKH-AS1, AL450992.2, FLG-AS1,
LCEP1, IVL, SPRR3, INTS3, AL513523.4, CREB3L4, ATP8B2, UBE2Q1-AS1, CKS1B, FLAD1, DCST1-AS1, GON4L, MIR9-1HG, LINC02772, CD1D, SLAMF9, SLAMF7, NDUFS2, HSPA6, ATF6, ATF6-DT, UQCRBP2, FMO9P, STYXL2, MPZL1,
BLZF1, NME7, ENSG00000231378, RASAL2, RNASEL, NCF2, ATP6V1G3, MIR5191, RNU6-501P, ENSG00000228288, AC098934.4, IKBKE, MAPKAPK2, IL10, IL19, CD46, TRAF3IP3, LINC00210, AC096642.1, ENSG00000228536, LINC02257, SEPTIN7P13, ENSG00000291068, WDR26, LOC102723834,
RNU6-180P, DISC1, SIPA1L2, AL663058.2, ENSG00000229291, MTND5P18, COX20, BX323046.2, ENSG00000289882, LOC107984195, AL355303.1, ENSG00000205488, AL732437.1, TASOR2, GDI2, LINC02649, LINC00707, ENSG00000285988, PTER, GPR158, ENSG00000236894, RNU6-946P, ZNF438, RPL37P18, AL392046.1,
LINC01518, ENSG00000223910, ENSG00000279863, ASAH2B, ENSG00000223841, RNU6-543P, LOC124902439, SRGN, TYSND1, SLC29A3, PSAP, DNAJC9, DNAJC9-AS1, ENSG00000288559, ADK, ENSG00000232342, AC018511.5, ENSG00000213513, AL450306.1, SFTPD, AL603756.1, CCSER2, LDB3, GLUD1, FAS,
MIR107, PCGF5, HELLS, KCNIP2-AS1, LDB1, NOLC1, COL17A1, CFAP58, ADD3-AS1, GPAM, ZDHHC6, VTI1A, NRAP, PNLIPRP3, RNU6-1090P, HSPA12A, MIR3663, ENSG00000234569, AL589787.2, AL162274.1, TSPAN4, CD81, NUP98, PGAP2, AC090587.2,
OR56B3P, AC087280.2, EIF4G2, LOC101928053, GALNT18-AS1, LINC00958, ENSG00000240454, PSMA1, ENSG00000256206, ENSG00000290957, KIF18A, METTL15, ARL14EP, ARL14EP-DT, LOC124902847, C11orf91, NAT10, FJX1, ENSG00000255109, PRDM11, AP000781.1, MED19, TMX2, TMX2-CTNND1, OR9I1,
GLYATL1, ENSG00000254786, CCDC86, AP000777.2, TMEM109, INCENP, AHNAK, ESRRA, SYVN1, SPDYC, AP5B1, BRMS1, KDM2A, POLD4, PITPNM1, PPP6R3, AP003555.1, CTTN, ENSG00000246889, DHCR7, DHCR7-DT, ANAPC15, PLEKHB1, RNF169, UVRAG,
CLNS1A, LINC02728, PRCP, DDIAS, PCF11, ENSG00000283412, CEP295, HEPHL1, WTAPP1, MMP3, LINC02552, AP003123.1, ZC3H12C, MIR4491, ENSG00000255093, DIXDC1, ENSG00000254638, NNMT, NXPE2, APOA5, HMBS, H2AX, SC5D, AP001007.3, LOC101929538,
VPS26B, NCAPD3, LINC00940, ITFG2, ITFG2-AS1, ENSG00000258325, LPAR5, ZNF384, ENSG00000289303, CLSTN3, APOBEC1, A2M, KLRD1, LINC01559, H4C16, WBP11, C12orf60, ENSG00000256640, AC092747.1, PPFIBP1, FGD4, TROAP, BCDIN3D, AQP5-AS1, ATF1,
KRT75, NFE2, PDE1B, IL23A, PTGES3, R3HDM2, CYP27B1, METTL1, EEF1AKMT3, XPOT, AC107308.1, RPL21P18, E2F7, ENSG00000257512, UBE2N, LOC105369911, MIR7844, PGAM1P5, RN7SKP11, SLC25A3, AC138360.1, TTC41P, UQCC6, C12orf75-AS1, ENSG00000289344,
VPS29, RAD9B, ENSG00000278993, TRAFD1, MAP1LC3B2, BICDL1, RNU4-2, ENSG00000286586, LINC01089, CCDC62, MPHOSPH9, MTRFR, GTF2H3, EIF2B1, ENSG00000250091, ENSG00000279343, SPATA13-AS1, MTIF3, SLC46A3, UBL3, ALOX5AP, CCNA1, RN7SKP2, DGKH, TSC22D1,
TPT1, ENSG00000170919, FNDC3A, MIR1297, TDRD3, ACOD1, RNY4P27, AL353581.1, IPO5, OR4U1P, LOC101929718, TRAJ61, TRAC, ENSG00000259003, ENSG00000259054, PSMB5, NRL, DCAF11, NFATC4, AL352984.1, ENSG00000258897, ENSG00000258493, PPP2R3C, AL133304.2, LOC105370460,
ENSG00000286464, SAV1, ENSG00000289866, LINC00640, RTRAF, PSMC6, FBXO34, FBXO34-AS1, JKAMP, ENSG00000258427, ENSG00000258989, ENSG00000259093, SYNE2, ESR2, PALS1, EIF2S1, RN7SL369P, RAD51B, ENSG00000275630, LOC124903342, ZFYVE1, PSEN1, AC005280.2, ENSG00000285006, TMED10,
AL691403.2, ENSG00000258552, NRXN3, AL135818.1, LOC124903387, AL132801.1, KLC1, ZFYVE21, XRCC3, MIR4710, ADSS1, ENSG00000279140, IGHV1-67, KLF13, ANP32AP1, C15orf62, VPS18, ENSG00000235390, ENSG00000259378, ENSG00000259632, ENSG00000259709, ENSG00000231169, ENSG00000287500, AC090518.1, ENSG00000289948,
AC103740.2, MIR422A, AC013553.3, SNAPC5, MIR4512, SMAD6, MAP2K5, ARIH1, ENSG00000261423, COMMD4, AC104758.2, FDPSP9, ENSG00000259692, CPEB1, ENSG00000260836, BTBD1, MIR4515, ENSG00000259404, ENSG00000259609, ENSG00000291062, ENSG00000176700, ENSG00000291159, RNU7-79P, MIR1179, VPS33B,
VPS33B-DT, ENSG00000284946, ENSG00000289017, NOP35P1, ENSG00000259205, LOC102723335, NHERF2, TRAF7, SNORD60, SNHG19, ENSG00000281010, LOC101929566, ROGDI, ENSG00000140650, TMEM186, ENSG00000175604, AC109597.2, AC026401.1, ENSG00000279415, SMG1P3, ENSG00000291073, AC005632.6, ENSG00000260905, UBFD1, EARS2,
PLK1, AC109460.4, AC009093.6, MAZ, AC009133.4, ENSG00000238045, ENSG00000279789, SEPTIN1, SETD1A, AC135048.3, ABCC11, ENSG00000261190, HERPUD1, RSPRY1, PSME3IP1, CIAO2B, CES2, SLC7A6, AC009137.1, RNU6-22P, DDX19B, ZNF19, AC010547.2, AC009120.5, RNU6-237P,
TMEM170A, ENSG00000261717, TMEM231, DUXB, AC009139.2, GCSH, ENSG00000260643, ENSG00000284512, CMIP, MIR5093, CMPK1P2, ENSG00000197912, DBNDD1, DRC4, PRDM7, CLUH, AC005696.1, CTNS, SHPK, ENSG00000262304, EMC6, TAX1BP3, ALOX12P2, PER1, AC135178.4,
ENSG00000251537, AC005324.5, LINC02090, DRC3, TOM1L2, NATD1, AC068418.1, ENSG00000265118, MIR193A, AC003101.2, AC007923.4, SPACA3, SLFN12L, TAF15, AC243585.1, MIR4734, AC006449.6, RARA, ENSG00000287644, ENSG00000291165, KRTAP4-2, VPS25, PSME3, PLEKHM1, ENSG00000262879,
NFE2L1-DT, ATP5MC1, AC027801.3, MRPL27, EME1, ABCC3, AC015845.2, TSPOAP1-AS1, RNF43, SEPTIN4, ENSG00000290039, ENSG00000278863, CLTC, AC091271.1, TUBD1, LOC100996660, AC025048.7, SCARNA20, PSMC5, FTSJ3, GH2, GNA13, CEP112, RNU6-928P, ABCA10,
ENSG00000230258, ENSG00000266955, ENSG00000267199, CABLES1, NPC1, DSG1-AS1, GAREM1, LOC112268208, TPGS2, KIAA1328, LOC101927857, LIPG, ENSG00000267591, ENSG00000280098, TCF4-AS1, SERPINB13, ENSG00000264845, ENSG00000278971, ENSG00000264388, AC009704.3, AC009716.1, TXNL4A, WDR18, TMEM259, ABCA7,
ENSG00000279753, REXO1, AC012615.1, TLE6, FEM1A, AC005523.1, HSD11B1L, NDUFA11, ENSG00000267740, RPL7P50, C3, KANK3, TMED1, C19orf38, ECSIT, ZNF440, ZNF700, ENSG00000267179, ENSG00000286098, ZNF44, ZNF563, ENSG00000230310, TRMT1, RFX1, AC022098.4,
ENSG00000267517, AC008737.3, ANO8, GTPBP3, AC005759.1, UBA52, COPE, DDX49, LPAR2, ZNF14, ZNF682, ZNF486, ZNF66, ZNF429, PLEKHF1, AC008507.2, AC008805.2, LSM14A, HNRNPL, ZNF546, HNRNPUL1, ZNF526, CIC, AC005392.1, ZNF576,
IRGQ, SRRM5, ZNF222, ENSG00000267022, ENSG00000267144, VASP, DHX34, ENSG00000288827, CARD8-AS1, SYNGR4, TMEM143, DBP, AC026803.1, ENSG00000269706, RNU6-841P, TBC1D17, MIR4751, VRK3, ENSG00000269181, ZNF175, ZNF613, ZNF83, ZNF331, AC020922.4, ZNF628
